Organism: Bos taurus
Source: Gene Ontology annotations
Aspect: biological process
Evidence codes: IEA electronic annotation

Genes annotated directly (2):
- HELLS (helicase, lymphoid specific): involved in, IEA
- CD70 (CD70 molecule): involved in, IEA

Further genes annotated to more specific terms (19):
CD180, CD19, CD40LG, CD79A, CTPS1, ELF4, EMP2, FKBP1A, FKBP1B, GJA1, HMGB1, ICAM3, MEF2C, MSN, NFKBIZ, PTPRC, RASGRP1, TNFSF18, VAV1

GO term: lymphocyte proliferation
The expansion of a lymphocyte population by cell division.
Identifier: GO:0046651
Parent terms: is a mononuclear cell proliferation; is a lymphocyte activation
Child terms with annotated genes: natural killer cell proliferation (2); T cell proliferation (10); B cell proliferation (12)
